lens fiber cell morphogenesis (GO:0070309)
Mus musculus, miEAA, GO Annotations indirect mature

microRNAs (15):
mmu-miR-1195, mmu-miR-124-3p, mmu-miR-149-5p, mmu-miR-181a-5p, mmu-miR-19b-3p, mmu-miR-24-3p, mmu-miR-26a-5p, mmu-miR-3082-5p, mmu-miR-3089-5p, mmu-miR-340-5p, mmu-miR-362-5p, mmu-miR-540-5p, mmu-miR-665-3p, mmu-miR-7b-5p, mmu-miR-804
